Organism: Homo sapiens
Source: Enrichr library Rummagene kinases
Set type: gene sets mined from supplementary tables of open-access papers
Resource: https://rummagene.com/

Genes (112):
PTGES2, JUP, CST3, TXNDC5, PYCARD, LRG1, S100A9, CSTB, ORMDL3, NIT2, PSMC3, JUN, HSPA1A, ABCA13, AMPD3, MVP, CAPN1, TMC6, DDOST, LAMTOR1, APEH, CYBA, HSPA1B, ALDOA, NME2P1,
CD59, AGA, SVIP, GSN, PRDX4, DBNL, CFD, PIGR, ACAA1, MLEC, SLC27A2, LTF, ATP6V0C, ATP8B4, CEP290, LAMTOR2, CKAP4, PPIE, ALDOC, JUNB, MIF, ALDH3B1, QSOX1, NME2, PSMB1,
FOS, PSMA2, HMOX2, MAN2B1, DPP7, NDUFC2-KCTD14, DNAJC5, DNASE1L1, NBEAL2, PKP1, GUSB, GAA, CANT1, AP2A2, APRT, PDXK, PDAP1, PGRMC1, STXBP2, CTSH, PRKCD, CAT, CD14, SYNGR1, GSDMD,
AGPAT2, PTPN6, PFKL, CDC50A, NME1-NME2, ENPP4, DGAT1, GALNS, RAB4B, ANPEP, GSTP1, TOLLIP, NAPRT, COMMD3, PTPRN2, TUBB4B, SERPINB6, STK11IP, CTSD, PYGB, EEF2, CYB5R3, NDUFC2, TOM1, CTSB,
PGM1, FUCA1, TCIRG1, ACTR1B, IMPDH2, LAMP1, IMPDH1, VAT1, DYNLL1, LGALS3, RAB24, SLPI

Set: PMC8262322-jciinsight-6-147535-s231.xlsx-Table S13-Supplementary Table S13 Official Name And Function Of Differentially Expressed Genes Associated With Neutrophil-Mediated Immunity Y Yes YES1
Study: PMC8262322
